Organism: Canis lupus familiaris
Source: Gene Ontology annotations
Aspect: biological process
Evidence codes: IEA electronic annotation

Genes annotated directly (1):
- IQSEC2 (IQ motif and Sec7 domain ArfGEF 2): involved in, IEA

GO term: regulation of AMPA glutamate receptor clustering
Any process that modulates the frequency, rate or extent of AMPA glutamate receptor clustering.
Identifier: GO:1904717
Synonyms: regulation of alpha-amino-3-hydroxy-5-methyl-4-isoxazole propionate selective glutamate receptor clustering; regulation of AMPA receptor clustering
Parent terms: is a regulation of glutamate receptor clustering
Regulates: regulates AMPA glutamate receptor clustering
